Category: Signaling: lipid: kinase inositol
Species: Caenorhabditis elegans
Database: WormCat

Genes (8):
- F30A10.3 (Kinase)
- F46F11.1 (Inositol hexakisphosphate and diphosphoinositol-pentakisphosphate kinase)
- ipmk-1 (Kinase)
- ippk-1 (Inositol-pentakisphosphate 2-kinase)
- lfe-2 (Inositol-trisphosphate 3-kinase homolog)
- pdk-1 (3-phosphoinositide-dependent protein kinase 1)
- T20F7.3 (Kinase)
- Y22D7AR.6 (Kinase)
